Organism: Homo sapiens
Source: GenCC gene-disease validity submissions

Genes (3):
- SLC36A2 (solute carrier family 36 member 2): limited (semidominant, Ambry Genetics); limited (autosomal dominant, Labcorp Genetics (formerly Invitae)) PMID:19033659; limited (autosomal recessive, PanelApp Australia) PMID:19033659 PMID:26141664
- SLC6A19 (solute carrier family 6 member 19): strong (autosomal dominant, PanelApp Australia)
- SLC6A20 (solute carrier family 6 member 20): limited (autosomal recessive, Ambry Genetics); limited (autosomal dominant, PanelApp Australia) PMID:19033659 PMID:24816252

Shown not to apply (1):
- SLC6A20 : no known disease relationship (unknown, Labcorp Genetics (formerly Invitae)) PMID:19033659

Disease: hyperglycinuria
Identifier: MONDO:0007677
